Organism: Homo sapiens
Source: Enrichr library Rummagene signatures
Set type: gene sets mined from supplementary tables of open-access papers
Resource: https://rummagene.com/

Labelled up (376):
AAK1, ABL1, ACVR1, ACVR1B, ACVR1C, ACVR2B, ADCK1, ADCK2, ADCK5, ADPGK, AK3, AK4, AK4P3, AK5, AKT1, AKT2, AKT3, ALK, ALPK1, ALPK2, ALPK3, AMHR2, ARAF, ATM, ATR,
AURKA, AURKB, AXL, BCKDK, BMP2K, BMPR2, BRAF, BRD2, BRD3, BRDT, BRSK1, BRSK2, BUB1B, BUB1B-PAK6, C8orf44-SGK3, CALM1, CALM3, CAMK1, CAMK1G, CAMKK1, CAMKK2, CDC42BPA, CDC42BPB, CDC42BPG, CDC7,
CDK1, CDK13, CDK14, CDK17, CDK19, CDK2, CDK20, CDK3, CDK4, CDK6, CDK7, CDKL2, CDKL4, CDKN3, CERK, CERT1, CHEK1, CHKA, CILK1, CKB, CKMT1A, CKMT1B, CKMT2, CLK1, CLK3,
CLK4, CSNK1A1, CSNK1E, CSNK1G1, CSNK1G2, DAPK1, DAPK2, DCK, DCLK1, DCLK2, DCLK3, DGKA, DGKE, DGKK, DGUOK, DMPK, DSTYK, DTYMK, DYRK1A, DYRK2, DYRK3, EEF2K, EIF2AK1, EIF2AK4, EPHA1,
EPHA3, EPHA5, EPHA6, EPHA7, EPHA8, EPHB1, EPHB2, EPHB3, EPHB6, ERBB3, ERBB4, FASTK, FCSK, FES, FGFR1, FGR, FLT1, FLT3, FLT4, FN3K, FN3KRP, FPGT-TNNI3K, FRK, FYN, GAK,
GALK2, GNE, GRK2, GRK3, GRK6, GSK3A, GSK3B, GUCY2F, HIPK2, HIPK4, HK1, HK2, HSPB8, HUNK, IKBKE, INSR, INSRR, IP6K1, IP6K2, IP6K3, IPMK, IRAK1, IRAK2, IRAK4, ITPK1,
ITPKA, ITPKB, ITPKC, JAK1, KDR, KIT, KSR1, KSR2, LATS1, LATS2, LMTK1, LMTK2, LMTK3, LRRK1, LTK, LYN, MAK, MAP2K1, MAP2K4, MAP3K1, MAP3K10, MAP3K13, MAP3K14, MAP3K15, MAP3K4,
MAP3K5, MAP3K6, MAP3K7, MAP3K9, MAP4K1, MAP4K2, MAP4K3, MAP4K4, MAPK1, MAPK12, MAPK13, MAPK14, MAPK3, MAPK6, MAPK7, MAPK9, MAPKAPK2, MAPKAPK3, MARK4, MAST1, MAST2, MAST3, MASTL, MELK, MERTK,
MINK1, MLKL, MRC2, MST1R, MTOR, MUSK, MVK, MYLK, MYLK2, MYLK4, NADK, NAGK, NEK1, NEK10, NEK4, NEK5, NEK7, NEK8, NEK9, NME1, NME1-NME2, NME2, NME2P1, NME5, NME7,
NPR1, NPR2, NRBP1, NTRK1, NTRK2, NUAK1, OBSCN, PAK1, PAK5, PAK6, PANK1, PANK3, PAPSS1, PCK1, PDGFRA, PDGFRB, PDIK1L, PDK2, PDK3, PDK4, PEAK1, PFKFB1, PFKFB2, PFKL, PFKP,
PGK1, PGK2, PHKB, PHKG1, PI4K2A, PI4K2B, PI4KB, PIK3CA, PIK3CD, PIK3R4, PIM1, PIM2, PIP4K2A, PIP4K2B, PIP4K2C, PIP5K1A, PIP5K1B, PIP5KL1, PKDCC, PKLR, PKM, PKN2, PLK1, PNCK, PRKAA2,
PRKACB, PRKCA, PRKCE, PRKCG, PRKCH, PRKCI, PRKCZ, PRKD1, PRKD2, PRKD3, PRKDC, PRKG2, PRPS1, PRPS2, PSKH1, PTK2B, PTK6, PTK7, RAF1, RBKS, RET, RFK, RIOK3, RIPK1, RIPK2,
RIPK4, RNASEL, ROCK1, ROS1, RPRD1A, RPS6KA2, RPS6KA5, RPS6KB1, RPS6KB2, RPS6KC1, RSKR, RYK, SBK1, SCYL3, SGK1, SGK3, SIK1, SIK2, SIK3, SLK, SMG1, SPEG, SPHK1, SPHK2, SRMS,
SRPK2, SRPK3, STK16, STK17B, STK24, STK31, STK32A, STK32C, STK36, STRADB, TAF1, TAF1L, TAOK1, TAOK3, TBCK, TEC, TESK1, TESK2, TEX14, TGFBR1, TGFBR2, TK1, TLK1, TNK1, TNNI3K,
TP53RK, TPK1, TPTEP2-CSNK1E, TRIB1, TRIB2, TRIM28, TRRAP, TSSK1A, TSSK1B, TSSK2, TSSK3, TTBK1, TTK, TTN, TWF2, TYK2, UCK2, UCKL1, UGP2, UHMK1, ULK1, VRK2, WEE1, WNK1, WNK4,
YES1

Gene set: PMC5012864-elife-16220-supp2.xlsx-Up Adjp 0 05-Gene
Study: PMC5012864
